GO0006813 potassium ion transport
Rattus norvegicus, miEAA, miRWalk GO mature

microRNAs (3):
- rno-miR-221-3p
- rno-miR-222-3p
- rno-miR-92a-3p
